# PMC9991901-41375 2022 1796 MOESM2 ESM.xlsx-ST12-Unnamed 2 KLF6

Organism: Homo sapiens
Source: Enrichr library Rummagene transcription factors
Set type: gene sets mined from supplementary tables of open-access papers
Resource: https://rummagene.com/

Genes (188):
ABCD1, ABI1, ACAA1, ACAD11, ADO, AEBP2, AGO4, ANK3, ANKH, ANKRD46, ANKUB1, AP3B1, APEH, BAG6, CAAP1, CASK, CBR4, CCDC125, CDV3, CORO1A, CPAP, CPNE6, CYRIA, DDR2, DDX39A,
DEXI, DIP2B, DSE, ECH1, EDARADD, EEF1A1, EEF1A1P5, EIF2B5, EIF4A3, ENO1, EP400, FAM120A, FEM1B, FERMT3, FKBP1A, FKBP1C, FKBP4, FMNL1, FOSB, FXR2, FZR1, GABARAPL1, GABARAPL3, GAPDH, GAS7,
GHR, GORASP2, GTF3C5, H1-0, H1-10, H3-3A, H3-5, HDGF, HELZ2, HERC1, HEXA, HMGA1, HNRNPA0, HNRNPA1, HNRNPA1L2, HNRNPA1L3, HNRNPA2B1, HNRNPU, HS2ST1, HSPA1A, HSPA8, HSPB1, IDH3A, INPP5D, IPO5,
IQGAP2, KAT8, KCNQ5, KIAA0930, KIF15, KLF17, KLHL8, KMT2C, KMT5A, LCOR, LDHA, LINGO3, LRRC8C, LSP1, LTV1, MAP3K13, MBD2, MCTP1, MFSD2A, MGST2, MICAL1, MICOS10, MNDA, MPHOSPH8, MSI2,
N4BP1, NAP1L4, NDUFB11, NDUFS4, NPLOC4, NSD1, NUDC, NUDT4, NUP62CL, OSBPL1A, PA2G4, PAFAH1B2, PCBP2, PCDH11X, PCDH11Y, PCM1, PDE4D, PDGFD, PICALM, PIK3CB, PLAGL1, PLCB3, PM20D2, PML, POC1B,
PPM1H, PPP1R14B, PPP1R21, PPP1R9B, PRDX3, PRKACA, PRKCSH, PRKDC, PRPF40B, PSMF1, PYHIN1, QKI, RAD51B, RBM26, RFX3, RFX7, RHEB, RINT1, RPA1, RPL5, RPRD1B, RPS2, RPS6KA6, SEC24A, SFRP4,
SGSM2, SH3PXD2B, SHANK3, SHQ1, SLC4A10, SMYD3, SMYD4, SNX5, SPIN1, SQSTM1, SRR, STX18, SZRD1, TBCA, TCF12, TFCP2, TIAL1, TP53BP1, TRMT6, TTC27, UBE2M, UHMK1, URI1, USP10, USP22,
USP7, VIM, WBP2NL, WIZ, XRCC5, XRCC6, YWHAE, ZFYVE9, ZMIZ1, ZMYND8, ZNF326, ZNF609, ZNF704

Study: PMC9991901
